# leucine degradation

Organism: Homo sapiens
Source: HumanCyc, ConsensusPathDB

Genes (12):
- IVD (isovaleryl-CoA dehydrogenase)
- HMGCLL1 (3-hydroxy-3-methylglutaryl-CoA lyase like 1)
- BCAT1 (branched chain amino acid transaminase 1)
- MCCC1 (methylcrotonyl-CoA carboxylase subunit 1)
- BCAT2 (branched chain amino acid transaminase 2)
- DLD (dihydrolipoamide dehydrogenase)
- AUH (AU RNA binding methylglutaconyl-CoA hydratase)
- DBT (dihydrolipoamide branched chain transacylase E2)
- HMGCL (3-hydroxy-3-methylglutaryl-CoA lyase)
- BCKDHA (branched chain keto acid dehydrogenase E1 subunit alpha)
- BCKDHB (branched chain keto acid dehydrogenase E1 subunit beta)
- MCCC2 (methylcrotonyl-CoA carboxylase subunit 2)
